Aplasia/Hypoplasia of the distal phalanges of the hand
Homo sapiens, DisGeNET, all sources

UMLS: C1861336
Class: Finding

Score 0.1 to 0.3 (6):
- ROR2 (ROR family WNT receptor 2)
- SMARCA4 (SWI/SNF related BAF chromatin remodeling complex subunit ATPase 4)
- SMARCB1 (SWI/SNF related BAF chromatin remodeling complex subunit B1)
- ARID1A (AT-rich interaction domain 1A)
- NOG (noggin)
- FIG4 (FIG4 phosphoinositide 5-phosphatase)
